GO term: phytanate-CoA ligase activity
Species: Rattus norvegicus
Database: Gene Ontology annotations
Description: Catalysis of the reaction: ATP + CoA + phytanate = AMP + diphosphate + H+ + phytanoyl-CoA.
Identifier: GO:0050197
Parent terms: is a CoA-ligase activity
Aspect: molecular function
Evidence codes: IDA direct assay; IEA electronic annotation; ISO sequence orthology

Genes annotated directly (2):
- Slc27a2 (solute carrier family 27 member 2): enables, IEA; ISO
- Acsl1 (acyl-CoA synthetase long-chain family member 1): enables, IDA PMID:10198260; IDA PMID:8978480; IEA
